Organism: Homo sapiens
Source: DSigDB
Evidence: text mining of abstracts

Genes named with it (21):
- TNF (tumor necrosis factor): PMID 23158800, 20199178, 19940035, 20827028, 20720404, 23108194
- HSD17B4 (hydroxysteroid 17-beta dehydrogenase 4): PMID 20512447, 23049265, 23736818, 21505349, 24378999
- RHO (rhodopsin): PMID 22340561, 20189608, 20519377, 20142543, 24378999, 21297899
- AGT (angiotensinogen): PMID 22542537, 20861465, 23018492, 21718676, 21278183, 21391923
- ACE (angiotensin I converting enzyme): PMID 22986608, 22487673, 22585950, 20592919, 22929610, 23200239
- INS (insulin): PMID 20189608, 21278183, 20807297, 19249183, 22688528, 21635764
- RAPGEF5 (Rap guanine nucleotide exchange factor 5): PMID 22689086, 23835910, 21734090, 20512447, 24135218, 20671225
- PLXNA3 (plexin A3): PMID 20047541, 21391923, 23136031, 20150824, 22093201, 22790338
- DIANPH: PMID 20335115, 23533513, 21659771, 22612183, 22612183, 21457402
- MMP2 (matrix metallopeptidase 2): PMID 23013132, 23013132, 20821936, 24709636, 23384615
- KNG1 (kininogen 1): PMID 20233181, 24436279, 23676576, 21736602, 20975611, 21985837
- AGTR1 (angiotensin II receptor type 1): PMID 23707993, 21810897, 20798130, 23783021, 19940035, 24531548
- NR3C2 (nuclear receptor subfamily 3 group C member 2): PMID 22343195, 21224029, 24855390, 21467028, 20009770, 23907907
- BEST1 (bestrophin 1): PMID 23128440, 21482967, 20175812, 23018492, 21094055, 24604524
- ALB (albumin): PMID 20335273, 21810761, 21263104, 23835910, 21231957, 23533513
- ANG (angiogenin): PMID 23303406, 21719727, 20861465, 20519377, 19864301
- VEGFA (vascular endothelial growth factor A): PMID 21874260, 19941011, 21395547, 22443474, 20377768
- SHBG (sex hormone binding globulin): PMID 20512447, 23049265, 23736818, 20150824, 21505349, 24378999
- HBB (hemoglobin subunit beta): PMID 24622003, 22340561, 23671877, 23067652, 23141116, 19918169
- EDN1 (endothelin 1): PMID 21911117, 21911117, 22487948, 21803355, 22652374
- ACKR5 (atypical chemokine receptor 5): PMID 20625355, 20403731, 20339966, 20339966, 20827028

Compound: TEPROTIDE
